HLA-DRB4 (Homo sapiens): relations recorded in curated interaction databases

HLA-DRB4 interacts with ANXA11 (BioGRID) [PMID 20458337]; ASMTL (IntAct/BioGRID) [PMID 21988832]; ATP1B1 (BioGRID) [PMID 20458337]; CTAG1A (HPRD) [PMID 11782380]; CTAG1B (HPRD) [PMID 11782380]; HSP90AA1 (BioGRID) [PMID 20458337]; HSP90AB1 (BioGRID) [PMID 20458337]; HSPA8 (BioGRID) [PMID 20458337]; MAGEA6 (BioGRID) [PMID 12631591]; MS4A1 (BioGRID) [PMID 20458337]; PKM (BioGRID) [PMID 20458337]; YWHAE (BioGRID) [PMID 20458337].